Organism: Homo sapiens
Source: Harmonizome dataset HMDB Metabolites of Enzymes
Set type: metabolite
Association: protein-metabolite associations by manual literature curation
Measurement: association by literature curation

Genes (34):
PNLIPRP1, LIPF, MGLL, MOGAT2, APOE, APOA4, DGAT1, CPT2, APOA5, LPL, DGAT2, MOGAT1, SLC27A1, LIPA, CEL, PLB1, PNLIP, MTTP, CES1, APOC3, LIPG, PNPLA4, P4HB, CPT1A, CETP,
CD36, MOGAT3, APOA1, PNPLA3, APOB, LIPC, LIPE, CPT1B, PNLIPRP2

Gene list: TG(22:4(7Z,10Z,13Z,16Z)/20:4(5Z,8Z,11Z,14Z)/22:5(4Z,7Z,10Z,13Z,16Z))
Link: http://www.hmdb.ca/metabolites/HMDB54812
